7SK snRNA binding
Homo sapiens, Harmonizome dataset GO Molecular Function Annotations 2025

Interacting selectively and non-covalently with a 7SK small nuclear RNA (7SK snRNA). (Gene Ontology, GO_0097322)

Link: http://amigo.geneontology.org/amigo/term/GO:0097322
Set type: molecular function
Association: gene-molecular function associations from curated gene annotations
Measurement: association by literature curation

Genes (8):
- CCNT1 (cyclin T1)
- CCNT2 (cyclin T2)
- CDK9 (cyclin dependent kinase 9)
- DDX56 (DEAD-box helicase 56)
- HEXIM1 (HEXIM P-TEFb complex subunit 1)
- HEXIM2 (HEXIM P-TEFb complex subunit 2)
- LARP7 (La ribonucleoprotein 7, transcriptional regulator)
- MEPCE (methylphosphate capping enzyme)
